Organism: Homo sapiens
Source: Rat Genome Database disease ontology annotations
Evidence codes: EXP inferred from experiment; IAGP association of genotype and phenotype

Genes annotated directly (2):
- SPTA1 (spectrin alpha, erythrocytic 1): EXP from CTD; IAGP from ClinVar; IAGP from OMIM; 6 more
- SPTB (spectrin beta, erythrocytic): IAGP from ClinVar

Disease: hereditary pyropoikilocytosis
A hemolytic anemia characterized by microspherocytosis, poikilocytosis, and an unusual thermal sensitivity of red cells that has material basis in mutation in the alpha-spectrin or the beta-spectrin gene.
Identifier: DOID:0061026
Synonyms: HPP
Parent terms: is a autosomal recessive disease; is a hereditary elliptocytosis
